Disease: Leber congenital amaurosis 15
Species: Xenopus tropicalis
Database: Alliance of Genome Resources disease annotations
Description: A Leber congenital amaurosis that has material basis in mutation in the TULP1 gene on chromosome 6p21.3.
Identifier: DOID:0110189
Synonyms: LCA15
Parent terms: is a autosomal recessive disease; is a Leber congenital amaurosis
Evidence codes: IEA electronic annotation

Associated genes (1):
- tulp1 (TUB like protein 1): implicated via orthology, IEA based on TULP1 (Hsa)
